ZNF627 (zinc finger protein 627)
Homo sapiens, ChEA3 tissue library, all tissues

Content: genes co-expressed with the factor in samples of this tissue

Co-expressed genes (300):
AC006116.13, RPS3P1, CTD-3018O17.6, ERAS, TRO, RP11-1148O4.1, HEATR4, AC130360.8, SLC26A5, SDHCP2, THAP12P8, ZNF562, CICP19, ASS1P5, GCNT2P1, RP11-747H7.1, MMP20, SEL1L3, CDC42EP3P1, RP11-420J11.1, MAN1A2P1, OFD1P17, VWC2, RP4-738P11.4, PPP1R8P1,
DAAM1, CKBP1, TMCC3, TUBB8P1, MARK2P8, AWAT1, SPINK13, DUXAP1, RBM17P2, AC073135.8, CICP6, RP11-298A10.1, CEP78, RP11-14I17.1, RP11-1267H10.2, RP11-641C17.4, CNGA1, COX4I1P1, ZNF969P, GABRA6, PAICSP3, TRIM68, SGCD, TUBA1A, CTD-2012B7.1,
RP11-487I5.4, AC005758.1, OPN5, RP11-111M22.2, CTD-3233P19.8, RP11-578O24.2, VAX1, RP11-792A8.3, MLLT11, FBXO47, RP1-102G20.4, ZNF821, LGI1, RP11-479F13.1, TFAMP1, PIWIL2, SPHK2, RPS4XP21, NIM1K, TVP23BP1, MTCYBP21, ZSCAN22, RP11-351O1.4, WSB1, GSTA4,
FNBP1L, RPS15AP36, CFAP263, CRMP1, CXADR, KLHL7, RP11-570L14.1, TUBB2B, RP11-478H16.1, SSX6P, AC007679.4, ACER2, CXXC1P1, MAP2, CTD-2353N24.1, SSBP2, USP11, FDFT1, CRYZL1, RP11-206P5.2, YWHAQ, ZNF280C, NREP, ZNF555, ZNF8,
DPYSL2, AEN, SLCO5A1, ATAT1, ZNF549, CSRNP3, ZNF426, GDAP1, RPS20P4, JAKMIP2, SDHDP6, BLCAP, FRRS1L, ENPP7P14, HMGN1P8, MAGED4B, ALG11, AP005901.1, STMN1, GRIP1, ZKSCAN3, TUBB3, CD200, CCDC144A, R3HDM2P2,
MAP1B, B3GNT5, FLRT1, JPT1, GDPD3, ZNF420, DDX5, NOVA1, DPYSL5, OVOL3, PCDHB2, TMPRSS7, RP11-346J10.2, CTD-2649C14.1, CCSER1, DAOA, RO60, FXYD6, KLHL11, ZNF667, FEZ1, SRP9, EFCAB3, C18orf32, GNG2,
CCDC142, ZNF510, HSDL1, FZD3, RUFY2, TTC3, TADA2A, MARVELD3, EIF3EP2, CLASP2, CTD-2372A4.1, ZNF300, ZNF790, USP17L7, ADAMTS20, IL5RA, DCC, ZC3H12B, TMEM35A, ADCY10P1, USP49, RGPD5, RP11-345I18.4, RTN1, RP11-141P6.1,
SANBR, CERS5, TDRD5, NUDCD3, BBS12, NEBL, CNGB3, NANOGNB, RP11-455G16.1, PSPHP1, PCDHB12, VN1R7P, BTBD8, MORN4, FER, PGAP1, ZNF570, TUBB2A, ZNF19, PNMA1, ELAVL4, ANK2, USP9Y, DLX5, ZNF677,
KIFAP3, RP11-98D18.7, MSMO1, AL138479.3, RUFY3, BEX4, CTD-2298J14.1, APC, MRRF, FEZF1, PAFAH1B3, MARCHF6, CYP4F22, TAGLN3, ACTL6B, WDR19, CFL1P1, SMIM8, TMEM169, SLC9A7P1, ZDHHC15, CDC27, AL008723.1, SMARCE1, SRGAP3,
YWHAQP5, GPR6, AC156455.2, ZNF7, PTPRO, ZNF180, TET1, CDC27P1, RP11-17M15.2, RP11-1212A22.7, PNLIPP1, ZNF91, RP3-403A15.5, ZNF382, NUDT6, RNFT2, RPL23AP84, DAGLB, ZNF738, RP11-306K13.1, SLC17A6, APBB2, RP11-61L23.2, MAGED1, CD300LD,
PFN2, CTD-2554C21.2, RSPRY1, ELMOD3, TTC5, TUBB2BP1, RPL21P32, GARNL3, ENPP7P2, MYT1L, WDR54, VIPAS39, MRFAP1L1, ZNF833P, TMEM192, DTD1, CTD-2562G15.2, TNN, SNX31, ZNF470, ZNF140, ZNF713, PRMT2, PPFIA2, AC139085.2,
ZFHX4, ZNF714, POLI, FOXL2NB, NR5A2, TCTN2, CCDC60, LINC02210, MAPK10, GTF2IP7, RP11-746M1.2, SRSF12, AC073657.1, SPDYE11, HDAC2, ALG10, ZNF780A, TMEM213, ZSCAN26, RNF180, RP1-179N16.3, ABCB9, MAGI2, MTF2, RIC3
